Neuron, Pluripotent stem cell
Homo sapiens, CellMarker 2.0

Cell Ontology: CL:0000540
Papers: Comparison of induced neurons reveals slower structural and functional maturation in humans than in apes. eLife 2021 (PMID 33470930)
Tissue: Pluripotent stem cell
Condition: normal

Marker genes (8):
- DCX (doublecortin): experiment (PMID 33470930)
- SYT4 (synaptotagmin 4): experiment (PMID 33470930)
- MAP2 (microtubule associated protein 2): experiment (PMID 33470930)
- NEFM (neurofilament medium chain): experiment (PMID 33470930)
- STMN2 (stathmin 2): experiment (PMID 33470930)
- GAP43 (growth associated protein 43): experiment (PMID 33470930)
- SYT1 (synaptotagmin 1): experiment (PMID 33470930)
- SLC17A6 (solute carrier family 17 member 6): reported as VGLUT2; experiment (PMID 33470930)
